Organism: Caenorhabditis elegans
Source: WormBase anatomy annotations
Further genes annotated only to more specific terms: 525

Genes expressed here: enriched, WBPaper00061651 (66):
flp-14, pdi-6, Y53F4B.51, hsp-16.11, W07A12.8, nhr-95, MTCE.33, nssp-18, lec-2, hot-1, K09F6.13, ZK470.1, hsp-4, cha-1, F36D4.4, rpl-19, hsp-16.41, mec-12, nssp-15, msa-1, unc-42, tpan-1, hsp-70, gopc-1, flp-9,
hic-1, lin-24, unc-3, F32B4.5, B0361.4, acs-1, enpl-1, lron-3, tif-1A, M01H9.3, frm-1, kin-1, casy-1, pdi-2, Y43F8B.2, atic-1, lim-7, W02C12.2, twk-26, Y41C4A.17, F44E5.4, xbp-1, F54B3.4, ugt-50, Y53F4B.14,
act-4, hot-5, oig-5, npr-25, ceh-31, aip-1, F44E5.5, nlp-21, cdr-4, hsp-16.2, pdf-1, sars-1, F10E7.9, ubql-1, F21C10.10, E02A10.3

Structure: AVB
Neuron class of two interneurons with cell bodies situated in the lateral ganglia.
Identifier: WBbt:0005841
Parent terms: is a command interneuron
Child terms with annotated genes: AVBR (340); AVBL (568)
